# Placenta Development (GO:0001890)

Organism: Homo sapiens
Source: Enrichr library GO Biological Process 2026
Set type: genes annotated to a Gene Ontology biological process
Resource: http://www.geneontology.org/

Genes (27):
- ASCL2 (achaete-scute family bHLH transcription factor 2)
- PKD1 (polycystin 1, transient receptor potential channel interacting)
- PEG10 (paternally expressed 10)
- TEX19 (testis expressed 19)
- RTL1 (retrotransposon Gag like 1)
- ADGRG6 (adhesion G protein-coupled receptor G6)
- PTK2 (protein tyrosine kinase 2)
- CUL7 (cullin 7)
- ADAM19 (ADAM metallopeptidase domain 19)
- APELA (apelin receptor early endogenous ligand)
- PDGFB (platelet derived growth factor subunit B)
- ITGB8 (integrin subunit beta 8)
- LEP (leptin)
- PKD2 (polycystin 2, transient receptor potential cation channel)
- NODAL (nodal growth differentiation factor)
- TFEB (transcription factor EB)
- PPARG (peroxisome proliferator activated receptor gamma)
- SOD1 (superoxide dismutase 1)
- ESRRB (estrogen related receptor beta)
- E2F8 (E2F transcription factor 8)
- IGF2 (insulin like growth factor 2)
- E2F7 (E2F transcription factor 7)
- FBN2 (fibrillin 2)
- CITED1 (Cbp/p300 interacting transactivator with ED-rich tail 1)
- PLAC1 (placenta associated 1)
- ANG (angiogenin)
- PHLDA2 (pleckstrin homology like domain family A member 2)
